# regulation of endoplasmic reticulum stress-induced intrinsic apoptotic signaling pathway (GO:1902235)

Organism: Homo sapiens
Source: miEAA, GO Annotations indirect mature

microRNAs (4):
- hsa-miR-335-5p
- hsa-miR-26b-5p
- hsa-miR-215-5p
- hsa-miR-192-5p
